Factor: GATA1 (GATA binding protein 1) (part 1 of 7)
Species: Homo sapiens
Database: GTRD 20.06
Method: at least one ChIP-seq meta-cluster of the factor in the promoter, -1000 to +100 bp from the transcription start site

Bound genes (20740):
CYLD DPP10-AS1 STXBP5-AS1 CCDC117 MIR548L STOX2 CYP4F26P BHLHE41 WEE2-AS1 FAM221A AC096558.2 DHX8 GMPPA LIMD2 VMA21 MTPN UBE3B TTC21A AC131971.1 PEX14 FZD2 MICA-AS1 AMN1-AS1 PTPN21 ELN
NAA30 PGD AFAP1L1 RNU2-33P C1orf167 ENSG00000163602 AP001469.3 RN7SKP168 SAMD13 RNVU1-19 CIAPIN1 ENSG00000254114 TRIM59 ENSG00000237854 DCBLD2 LOC103344931 LTBR HNRNPR ENSG00000237118 ZNF569 LINC00635 TRBV5-3 CWF19L2 RTP3 RPL32
ZNF780B FHOD3 VWA5B2 EMB AC004223.2 SASS6 CCIN DENND6B ABCA5 ATF6 HPS6 LINC02361 VNN2 RPS24 C19orf38 ZHX1 DPY19L1 PPIAP27 ENSG00000259595 SNORA12 SPRR2D GOLGA4-AS1 NHSL1 OR5M2P RAB11FIP1
EDRF1-AS1 INAFM2 SHLD3 ATXN10 SERTAD3-AS1 H2AC13 RASSF1 ENSG00000278684 ENSG00000187172 LPXN MED31 RTEL1 ENSG00000260352 RNA5SP146 LYVE1 FGF14-IT1 PAX6 ENSG00000253582 ECE1 THAP7 UBAC2-AS1 MPV17L2 LSM4 TAF11 EVI2A
ENSG00000237331 PLEKHF1 DNAAF4-CCPG1 STAG3L3 MECOM PIK3CB IGF2BP1 AC004817.3 NCK2 EFHD2 PEX13 BEND7 TBC1D4 NKPD1 AEN COMMD7 RNF26 AHI1 TWF2 SYTL4 WDR83 NOX1 MYSM1 GPR62 TTC6
ICMT-DT COQ3 TNRC18 LEPR RNU4-18P ENSG00000279464 RNU12 MAMSTR LDHD HIKESHI SRRM1 SYNM PTPRB PHIP RASSF3-AS1 ENSG00000274775 AC005537.1 DENND4C LINC00847 TMEM52 AC097504.2 MAPKAPK3 NELL1 SNCAIP TLR10
PPP1R3E OSTC RNF185 GCLM ENSG00000279676 IGHVIII-82 BIN1 PTMS PDP1 TCF3 TRIM25 THOC5 CLEC4G ADAM17 SIVA1 SCGB1A1 GPS1 SERAC1 LRP12 BCL7C TMX2 CCDC22 VPS26B ZNF444 NPAS3
RNF146 ELOA-AS1 FKBP1C EPHA4 AC009831.1 MAPK9 GLRA1 ENSG00000258674 AC079949.2 HSPA14 CEACAM3 AC010163.1 ENSG00000247373 TNFRSF1A CUL2 CSGALNACT1 LOC124903770 AC111194.1 HMGB1P50 ZNF195 RUVBL1-AS1 AC011731.1 ASS1P1 UBTF HTT
FDXR ENSG00000272281 AP001432.1 ENDOV SDHAP2 KCNH5 RTF1 CFAP52 VPS13D ZNF823 COG3 DACT3 ZNF319 OPA3 ABCA11P APOC1P1 ARRDC2 PRDX1 SAMTOR RGS6 ZNF843 SHARPIN AL121890.4 SLC18A2-AS1 ECM2
N4BP2L2 ERCC6L2 CSNK2B ENSG00000258381 FAM131C SPDYA FGFBP3 HERC5 ENSG00000267452 THAP6 GPRASP1 CCT2 RNU6-469P STT3B DNAL1 ENSG00000228986 CENPB AC015631.1 PANK3 SAXO6 CNOT6 LIPC RN7SL55P TLK2 TYW3
NTN3 H3P9 PIAS3 OR52B5P SHISAL2B FAM13B NAB1 ENSG00000267359 EIF3E NEBL ANO6 ENSG00000249284 LAT2 RNMT RPL21P50 LRR1 ENSG00000259826 CIROZ TRPS1 ZNF443 LOC105369165 SYT1 GTPBP2 SMC2 ARF4
MRFAP1L1 MBD1 SPINT2 CBX1 PPP1R14B KIAA0319L USP5 SKAP2 ZNF687-AS1 GHITM EIPR1 CD46 MIR584 RNPEPL1 ENSG00000225670 PPP1R9B DBT RAD21-AS1 ENSG00000272273 CCDC162P GPR137 RPS25P3 RAB5C HNRNPH3 CELF6
XPNPEP3 TRRAP LOC107986277 CCT6B ZYX ENSG00000249679 WDR26 KHDC1-AS1 GNPTAB CEBPG RPL9P28 ENSG00000259080 LIG4 ZNF347 C4orf50 IFT57 RNU1-35P TSPAN10 PLEKHJ1 PICALM SP110 FRS3 FLCN PLPBP NR3C2
FBXW4 FXR2 ENSG00000259425 ENSG00000234509 C19orf81 SH2D3A CASTOR1 PLEKHS1 MCF2L SPAST CHPF LOC100506551 AC074011.1 AC009133.2 TTC14 PLAC8 AC012313.7 LOC105369595 ENSG00000261886 RNF166 AC012676.3 FAIM MMP17 SLC25A46 ENSG00000267101
YPEL5 SLC4A1AP GEN1 PLOD3 HMCN1 PYCR3 ILF3 ENSG00000254067 RAB5B GTF2IP15 CHM TARBP1 XKR6 CATSPER2P1 PAQR8 ROM1 FUZ ENSG00000270982 ENSG00000239828 SRRM3 IRF2BPL TMEM167B LOC105372041 POC1A FLG2
ENSG00000275613 ENSG00000228065 CLVS2 UIMC1 ENSG00000258101 KIAA1586 AQP1 ATP6V0E1 TRMT6 NEGR1 PPP2R1B TTC9 ENSG00000216324 GNRHR2 CFAP119 MIR1208 CYP20A1 ZNF792 MPST DGCR10 SMARCAD1-DT PCDHB14 CCS ENSG00000232947 FLJ33534
IPO7 LAMB3 H3P11 CLEC12A ZNF470 ENSG00000253228 JPT2 DMRTC2 ENSG00000269921 RPL26P10 RPS19 LOC100418723 MIR873 PIGN HHATL MNT PIK3C2B CTDP1 ERMP1 MIR1322 SSR2 SIN3B RASA2 PRKCZ ENSG00000229988
CKB AL590440.1 MTO1 PLA2G1B ITPR1-DT ENSG00000279126 AC138466.1 ENSG00000245526 FASTKD4 AC018716.1 LMTK2 CUL7 TRIM26 MIR3975 TCEAL8 AL118558.3 DDX5 TNFAIP8 AC078828.1 CD82 FAM87B ENSG00000237158 DARS1 CRNKL1 CHMP4C
RNU6-10P HACD1 LOC105374042 WDR73 LOC124903750 MIR3166 SMAD6 SPECC1L YME1L1 NFAT5 SLC39A3 AL117335.1 LINC02980 GAB2 CHST12 GCAWKR ZNF22-AS1 PDPK1 AIF1L SBDSP1 SLMAP ENSG00000275673 AC060766.6 SCRN2 RBM28
NUP43 SRCIN1 LARP7 COLEC11 XYLB SYNCRIP BRD4 SCARA3 CENPS-CORT ENSG00000226419 CLUL1 MORC3 MCTS2 XNDC1N SPRYD7 CPSF1 PARP4P3 UBA1 KCTD9 ZBTB5 ENSG00000250705 SH3GL3 AC005972.1 PEX2 UBQLN4
SUPT20H PLAGL1 RNU1-108P FANCM DRC9 NHP2 ENSG00000234233 ENSG00000206828 SFRP4 TFIP11 XBP1 USF2 TSPAN8 AL021878.2 SDF2 AL589765.2 STAG1 RPLP0 MIR3157 ENSG00000216378 MFSD2B AKT1S1 SYNE1-AS1 AC022098.4 AC016027.1
BUD31 DCAF4 UBE2D4 MTND3P21 LINC01169 TSPAN9-IT1 LMF1 MIR3616 SMG7-AS1 JAG2 ITGB6 AL022323.5 CIB1 CRIM1 SOCS4 HDAC9 SLC12A9-AS1 ZBED3-AS1 RNU6-954P CLK4 GSTM1 SH3BP5 PARP1 TTC33 ENSG00000236062
FAM219B HM13-IT1 H2BC8 AC005614.1 LL0XNC01-250H12.3 MIR3153 AC027117.1 TNFRSF21 SULT2A1 ZNF550 PKN3 WDR25 AC092652.2 ENSG00000260669 AL138762.1 FN3K RBM5-AS1 MON1B VRK3 ESAM SMYD4 ZNF689 TEF SNORD58B UBL4A
ARL5A SGK2 NDUFB10 BSCL2 POLR3A SRGAP2 PFDN1P2 LINC01806 HNRNPL ZNF33A CDH22 AMMECR1L HAUS1 DDERMMAL RNU6-1313P GRK5 ID1 WWP1 UFD1-AS1 CHMP1B2P MIR375 IL1RAP ETNK1-DT PPIG COPB2-DT
ERCC4 CFAP410 MS4A12 HIBADH ENSG00000273004 ADGRL2 STUB1-DT AP1G2 RETSAT H3P3 LOC127814295 AL035404.2 MORN2 LOC107984399 KATNIP TADA1 GNB5 LINC01270 EEIG1 AFDN ARL2BP DDX60 CRHR2 APTX ASXL2
SLBP AL450992.1 CDK1 PDE4C RNA5SP27 ADRA1B PCNP ARMC8 ABCD3 IMPG2 RCC1 AL139317.3 MARCHF6 OXR1 RPUSD2 LINC02843 ENSG00000254987 GFAP AP002360.3 GPI GLUD1P2 SUGT1P4-STRA6LP SPATA46 DNAAF8 LIPT2-AS1
IGFBP7 CARD6 LINC02201 RGP1 UGGT2 FOXH1 ENSG00000259720 PDSS1 KLHL12 ENSG00000239995 SNX21 ARHGAP32 BUD13 GOLM2 LINC02284 RNF216 GALNT1 AL392172.1 TMEM63B LOC124904544 LOC100418961 MROH1 ENSG00000283619 AP001267.4 LINC02850
ATAD5 MRPL43 ABCA17P ZNF674 MIR5087 NEURL2 PLCG1-AS1 ENSG00000225216 SIGLEC8 AC027808.2 EFHD1 SYS1 BMS1P4-AGAP5 FAM149B1 AC006511.4 PPIL1 AGBL3 ZNF84-DT PTGES2 ENSG00000251131 KDM3B ENSG00000248996 AC134043.2 RNA5SP384 CENPU
ENSG00000238287 LRRC49 SBF2 PORCN-DT SNORD50B RAD54L2 ZEB2-AS1 DCUN1D2 NDUFB2 MYO1D ENSG00000253410 ENSG00000233108 WDR27 CTCF AC018761.1 RPL22 SIRT6 RUSF1 MTHFD1 PHACTR3 EBAG9 AK6 EXOC1L SZRD1 AC091212.1
ENSG00000261717 CYTH2 ENSG00000278050 ENSG00000276185 SLC25A26 SETD2 MIR3162 DPYSL5 MADD-AS1 ENSG00000251298 SLC4A11 CYBB GUCA2A FPGT-TNNI3K DEXI LINC00886 ENSG00000266794 SNORD59A SNORD96B TAFA2 ENSG00000253691 ENSG00000279426 BOD1 SUSD6 FAM117B
RPS26P9 ENSG00000237263 LOC124900334 AKAP8 TMEM18 LINC00689 ENSG00000236123 STAM-DT ASNS PDCD6IPP2 ENSG00000243479 TMEM191C ZNF141 ENSG00000254140 AGRN ENSG00000279672 CLSTN1 SLC25A5 BTRC ENSG00000260281 PNPLA3 PTCD2 TMEM231 MRFAP1L2 DNAI1
MOS CRLF3 ZNF227 BCAT1 TGFA AC093904.1 ENSG00000279803 HOMER3 SLC22A14 RNF115 FRYL CCNL1 SH3RF2 C3orf18 TTC39B SGCD PPAT SPECC1L-ADORA2A ENSG00000270228 ENSG00000282728 ZNF790 FAM53B SLC3A2 TMEM72 B4GALNT4
ZNF680 LOC124902333 PMVK ENSG00000258677 RN7SKP273 ZNF493 ADSS2 C6orf141 TNFRSF17 NUP210 PDXP POLR1G ENSG00000223831 ATAD2B ST7-OT4 ZNF566 SSX2IP CPT2 MGST3 SULT1A1 ATG13 ZNF771 ZNF549 LRRC2 AC079385.2
TLR3 DRC7 RAB35-AS1 HEG1 SQLE-DT OSBP2 ANKLE2 RPL21P37 CA2 CNP TMED8 BICRA EXTL1 C11orf68 ENSG00000270344 ENSG00000253879 ELAC1 BLOC1S6 MIR6089 LINC02983 SFT2D3 SNX4 TYW2 ENSG00000263368 AP2A2
USP8 VPS28 IDH3A ZNF496 KIF16B BAIAP2 AC095057.2 ENSG00000259285 ZNF568 ZNF48 FOXK1 NDUFS8 ENSG00000251445 HLA-F TCTN1 CFAP61 SLC75A1 PRELID1P7 ADAMTS19 MTCO1P20 VPS16 PCP4L1 NIT2 METTL25 NCAM1-AS2
PIN1-DT CDAN1 ENSG00000273270 PLAU RN7SL3 ZNF37A ATF7IP2 ENSG00000279572 ZNF106 WDR24 LDHB MSMP KCNG3 CLECL1P ENSG00000270889 AC099811.5 STAC2 AXL LOC101929488 PACC1 TRPC4 CNGA4 GRTP1 RPL7 ENSG00000273184
LZTS2 GOLGA5 NDUFB2-AS1 FKBP4 ARRDC4 PLEKHG4 CCR4 SLC18B1 CATIP-AS1 AC022509.3 GNB1L ENSG00000253924 ZMYND19 KLHL41 KANSL1L BABAM1 ENSG00000277782 EN1 AC244090.3 IRAK1BP1 ASTILCS AL590068.1 RHPN1 AC012065.1 PIRAT1
SEPTIN1 RNF139-DT IPCEF1 HERC3 MTA3P1 ARHGAP33 ENSG00000249207 C1QL1 CA1 PSMB8 ALDH3B1 TENT2 C2CD5 LINC00881 RNU6-1014P ITPKB-IT1 EXOSC2 CFAP53 LOC100419562 METTL14-DT ENSG00000269403 DOK4 PFDN1 PLCB4 IGFL2
ZNF582-DT ENSG00000278077 PGM1 DGKA MEF2C SGSM3 BBS12 PPP1R3B AL499627.1 PTPRM SNRPD1 ACSF2 PJA2 RAET1E-AS1 BCO2 FBXW9 KISS1R TRAF3IP3 RBMS3 P4HA1 ST7L SLC31A2 TACR1 MIR759 RAD17
LARS1 TMEM184B ZNF503-AS2 ENSG00000228702 MIR451B DNAJC27 GRIK1 MIR4659B UNC5A EFCAB11 LTK GNPDA2 FCER1A CCDC82 ENSG00000228799 HPGDS KIF3A ACSF3 TAX1BP1-AS1 ZNF485 AP003392.4 EID3 RRP15 ITGB3BP RNVU1-21
LRRC14B CEP250 ENSG00000242073 TTC39A ENSG00000260943 MORF4L2 IKZF1 FGF13 IL40 ZNF426-DT ENSG00000253720 MRPS18A RBM12 ENSG00000279223 NPAS1 GASK1B RNU7-60P EPS8L1 ENSG00000279422 RFC2 MIR640 HDGF LOC284788 PHF19 RTN2
NGRN RNASE1 MRPS9-AS2 ENSG00000227992 RPS8P4 MIR4435-1 ZEB1 EAF1 LYSMD1 SEPHS1 CCDC9 ZNHIT3 NUDT21 EIF4A3 CBX3P2 KDM5C OR51A6P FCHO2 ENSG00000256843 CCT6P3 PDLIM7 RNU7-124P ETNPPL OTX1 CD80
RNU6-410P STATH ARID2 RYR1 QTMAN LPCAT3 TAPBP MRPS30 MIR4521 PDE7B-AS1 AL136309.4 CAND2 ARSA AC135050.5 SEC11A CD72 GAPDHP55 FAT3 ENSG00000279140 PRTG SRSF8 LOC100421611 ENSG00000272476 LEO1 ENSG00000226767
ZNF519P4 USP22 PITX1 TDRKH-AS1 RPL10A PDLIM1P4 RPL5P22 RPL7AP8 AOPEP LINC01507 PDK3 ZDHHC24 PTGES3L-AARSD1 ENSG00000235944 UBE4B B3GNT2 AL359232.1 IL21R ANKRD18B TIGD1 SLC37A3 PTBP2 SELL SH2B1 LINC02829
MIR7-3HG PHOSPHO1 KCNJ11 PDGFA SNTG2-AS1 SEC63 TMSB10 BRD3OS ENSG00000272438 AC004584.3 C15orf40 ARHGDIB KRABD2 ENSG00000227949 AFAP1 RHPN2 AL360091.2 ENSG00000249741 ILKAP PITX1-AS1 ENSG00000235734 AC090527.3 SLC30A7 TBL2 CD163
SLC2A4RG TIMM22 ENSG00000219085 EIF3A AC018511.1 AL121992.2 RPS13 OXTR SNCA MS4A5 RBM4B ENSG00000240350 POLR2G PKN1 SH3TC2-DT ENSG00000234522 RPIA SARNP KRT2 FOXA2 HSPA2 RPTOR ABHD15 HCG18 ENSG00000267228
LOC124900306 MRPL14 ALDH18A1 MED9 STEAP1B-AS1 ENSG00000258052 ENSG00000272617 MIR3115 RNU6-174P KLF17P2 NDE1 RN7SL774P COL9A2 TP53 ANKRD63 NUP153 EPB42 NARF MOGS CNN2 ENSG00000268455 AL117332.1 USP40 ZNF790-AS1 SP4
TMEM192 GSG1L TRIM45 EP300-AS1 MATK CEP68 COPE LRCOL1 ENSG00000276302 DHRS11 EIF2AK3 SNRPA1-DT UGDH-AS1 ENSG00000283138 PROSER1 CST9LP2 BCDIN3D-AS1 ARMH3 CHAC1 NBPF3 CALCA ZNF260 ENSG00000279166 TOMM40L U62631.1
PPP1R9A LOC105372710 RPLP1P13 EIF1B IPO13 ENSG00000267174 KCTD6 OPN3 HNRNPH1 RALA YPEL3-DT S100A13 AC087257.1 SDHAF3 ENSG00000214999 RPL18AP10 BNC1 TRIM10 ENSG00000272195 LINC02288 ATP2C1 B9D2 SPI1 RNU6-85P ALDH8A1
LINC01625 PPAN MRM2 ILF2 MSL3 AL157813.1 ENSG00000263293 TMEM203 RNA5SP427 ENSG00000269153 OAZ3 AC008572.1 ARRB2 TBC1D8 SYNE3 AL109741.3 PHACTR2 NCF2 AC019080.5 AC090260.1 LOC100288590 AUNIP GANC MAN1C1 SUMO1
ZNF263 NAALAD2 CCDC157 TMEM250 MRPS18B ADGRB3 AC008735.1 VAPA ENSG00000272524 TMEM230 ENSG00000228274 ODF2L ZC2HC1C SMIM13 LRMDA ZNF385B AKT2 LCOR RNU6-915P DEPDC1 P4HA3-AS1 DENND3 DNAJC21 AC015961.2 MTUS1
NSUN7 ENSG00000223782 MYO9B ZFAND5 PVR RNU5E-6P AC007998.4 SLC66A1 ZNF865 ENSG00000201078 SLC38A8 H4C2 PEX11G ITGA2B SNORD114-29 RILP ERCC3 ABCF1 APOLD1 PRIMPOL MTHFD2L VMA22 TRIP13 ANO8 ENSG00000227773
ZNF620 GRM8 OR5B2 THBS3-AS1 EEF1G MAGIX AC083880.1 NSMCE3 ENSG00000262810 ENSG00000230953 FBXL20 ENSG00000220804 MARCHF11 ELAC2 RPS10-NUDT3 SMCHD1 DUSP4 AC117383.1 MRPS6 FREM3 TYW5 LDAF1 AC080013.4 MEG3 TPT1
RTKN2 SPTBN4 LSS HMGB1P33 RN7SL681P PCOLCE-AS1 ENSG00000261471 IFT25 ANG ENSG00000223749 AL354936.1 MAPKAPK2 CREB3L2 ENSG00000266373 APAF1 FERMT2 TP53I3 ENSG00000142539 EXO5 PRR29-AS1 AC123912.1 METRN MARVELD1 COPS9 LRRC8C
H2AC12 ENSG00000278773 C1orf220 ENSG00000238153 MCEMP1 LAMP2 PHF1 RERE CDH18 CLCN2 SAT2 FUBP3 ENSG00000263551 EBLN3P NOVA1 ENSG00000244142 R3HDM1 GSS MED18 DNAJB1 ENSG00000213393 WDHD1 ENSG00000274197 ENSG00000216624 TRAM1
IQCF5 ENSG00000240995 CYB5R2 SDCBP2 TNFRSF10A AC009086.2 AL158151.3 KCNC4-DT AC058791.1 PATE2 TDRD10 ATG9B RASAL1 ADAM11 ENSG00000224372 FAM237A AC008734.2 MIR6881 ENSG00000248050 TM2D2 EI24 IL15RA ENSG00000279609 LOC124900369 LMO4
MBD3 HGSNAT ENSG00000256128 MRPL24 TRIP4 BNIP3 SLC9A2 ICA1 UNC93A SYCE1L WDR77 AL157392.5 LETM2 AC002347.2 PSMC6 ENSG00000213594 ENSG00000251161 SMIM14 TMEM198 PRSS3P1 ENSG00000225727 TMEM126B CLIC5 ECHDC3 VPS29
MFNG AC004771.3 RNU6-502P AL591212.1 LRP2BP HTR5A ENSG00000217094 ZFYVE28 AL121820.2 SEPTIN7P11 NELFCD AL158832.1 RPS2P57 LOC101928596 KTI12 Z82244.2 CAVIN2 FAM228B ZBTB48 ALG5 TRBV21OR9-2 ENSG00000214875 ENSG00000272980 ZNF616 NANOGP3
AL391069.3 ENSG00000266933 GABARAPL1 FHL3 MBTD1 CCDC137P1 MARK1 ENSG00000232212 MYLK LOC100533787 ZNF311 ITM2A RASGRP1 AL022323.3 OLFM1 PCBD1 NBPF25P IL12RB2 GVINP2 HOXD1 RELT ENSG00000256083 CRAT IPO5 ANKRD34A
TTK ILK ARHGAP24 KLF7 LOC124902904 ENSG00000239552 NR3C1 COX19 PTPN4 MIR4288 ANAPC11 PALD1 LIN28B-AS1 HSD11B1L U4 EAPP RPP40 MIER1 HMGN5 ENSG00000223951 ENSG00000261714 ENSG00000270673 SPRR2F NIFK-AS1 ERVE-5
ACYP1 ENSG00000206417 FAM3C AGBL4 SLC23A2 CCDC92B AL035701.1 FBXL19 PSMD2 SCFD1 STAG3L5P TLDC2 ZFYVE27 PMS2P7 DNAJA1 AC022007.1 RPL13AP18 LRPAP1 GPR183 ANLN ZBTB20-AS5 ZNF737 ZP3 APC RN7SKP241
BTG2 RPP25L SH3TC2 APOM SPA17 TRIM61 CDH6 SLC16A10 CBX7 RIPOR1 ENSG00000237685 ASB8 PPP2R5D LOC124900476 RRS1-DT PHKG2 ANKRD20A3P INTS6P1 SNHG17 MTND5P1 PNMT EME2 HAUS5 DPF2 MR1
APOBEC3F MRPL58 LOC441179 RNU2-60P NACA4P RFX4 OR4N5 EMC1 LAMTOR5-AS1 PAAF1 RNF207 SEZ6L MTND3P23 BBOX1-AS1 NCKAP5L AC051619.6 ENSG00000223797 COMP CDK5RAP3 SPRING1 AC021713.1 PSMC4 TSPAN18 PDC JMJD7
SETD4 CYMP-AS1 PAWRP1 ENSG00000281741 ENSG00000279086 STX6 LOC105377155 RNU2-20P WDR47 AC103769.1 GABRB3 ENSG00000261029 LRRIQ3 IRAK1 DDX11L5 LOC124901505 MOB1B AC007780.1 ENSG00000257129 ENSG00000276015 EEF1D OR6C4 C17orf114 SNORD12C AC018653.1
ZSCAN9 ENSG00000234001 ENSG00000226536 RADIL IGHV3-30-2 ZNF543 B3GALT4 ITSN1 CEP170 LINC00581 GFM2 DCBLD1 MCM5 FOS H2BC21 ENSG00000236796 FOXI3 AC084864.1 ENSG00000236352 GHRL UQCRFS1-DT VPS51 SLC9A7 MIR324 CSMD1
ENSG00000268870 BHLHE40-AS1 APEH RN7SL525P CHST6 LYST-AS1 ZNF25 ENSG00000256774 ENSG00000272556 ENSG00000230091 SLFN11 AP000365.1 ENSG00000232104 SLC27A4 NFIA-AS1 ENSG00000264545 LINC01435 DNAJB4 ENSG00000242770 MTMR14 PPIB LMNTD2 TAFAZZIN IL1R2 RNF44
MOV10L1 MKNK2 CCDC186 DNAJC1 ENSG00000198948 SIRT1 COA1 ENSG00000234102 WDFY3 PPOX PARP3 ZNF407-AS1 RRAS2 RPL23AP11 AMHR2 IFT74-AS1 ENSG00000280187 SIX1 MAST3 Z98752.4 ENSG00000175841 TUBD1 MSANTD3 DYSF CHRD
RPL10AP6 AP005242.3 LTBP1 EXOC3 XPO4 LOC124903667 SHROOM3 SESN3 AL157888.1 GKAP1 UQCRB-AS1 TENT4A RNU6-757P GBX2 FAM220A LAMB4 NFRKB AL139412.1 ENSG00000227706 LRBA FAM149A AP001269.4 POU3F2 SLC12A6 RNF217
NIFK ENSG00000259856 FIP1L1 VPS36 DIS3L-AS1 ISLR2-AS1 AP5M1 UPF3A AC000067.1 ENSG00000260584 CD8A CLCA1 PLEKHA6 CENPH ENSG00000275400 DYNC2LI1 ANAPC10 ENSG00000246596 RBM17 POLR1A ENSG00000275146 AC010280.1 EIF2AK3-DT CENPS SLC36A4
TSPEAR UTP4 ENSG00000258924 AP1G1 KRT15 EQTN WIPF2 CLIC1 DUSP5 C17orf100 CEACAM7 GOSR2 UBA6-DT LRRC75B DAB1-AS1 FAS SCARB1 ENSG00000232786 YY1AP1 ENSG00000220871 PJVK LINC02831 HEBP1 RPS6KB2 ENSG00000259164
LOC124902280 SMCO4 ANXA6 ENSG00000277319 ZNF8 OR10A2 LINC02506 ENSG00000260475 NDRG4 GPR4 AC008083.2 RPP38-DT CPA1 ALDH6A1 TRIML2 PLCH1 HVCN1 GULP1 SMG1P5 MED12L LOC124900792 NUDT16L2P SLC25A15 ENSG00000248668 TAB2
TMEM117 LINC00964 HLTF-AS1 ARPC5 ABCB11 STPG1 SHMT1 RBM26-AS1 C12orf76 CDIPTOSP ZNF251 ENSG00000253887 CHRNA5 MCCC2 CTNNBIP1 PDZD2 RUNDC3B ENSG00000255508 KLF16 QSOX1 DNMT3B ZNF335 RN7SL33P TCF12 ZNF354C
GNS ENSG00000188002 PROCA1 SNORD4A GAS2 GAS5 GOLGA4 HMGCL ENSG00000186854 FLJ20712 PPM1L WARS2 SDF4 OLMALINC CCT7 LOC124903037 EMC2 CDCA3 PTBP1 ENSG00000269307 RNU7-12P PNLIPRP1 AP001893.3 DYNC2I1 STRN
ENSG00000232467 RNU1-17P NEK6 DR1 SECISBP2 AP003498.1 ENSG00000226522 KCNJ1 TCAF1 NTS ERBB2 AC079054.1 AMOT JPT1 AC116366.1 IFRD1 CCDC120 GPBP1L1 ENSG00000279879 DHX15 HSPB7 ENSG00000261215 PLEKHA8P1 TFCP2 TEAD3
ZFP1 GPRC5D-AS1 ABCA2 RNU6-431P CHCHD1 LINGO1-AS1 SINHCAFP3 ANO10 RABGEF1 MYL12B AC007216.3 GJC3 AL158147.1 XPNPEP1 OR5BN1P ENSG00000221990 LOC101929408 BCAP29 ANAPC4 SYT9-AS1 PKD1P6 FHL2 HS6ST1 COPS3 ENSG00000216364
ALKBH6 PNO1 AC012307.1 IL2RB H2BC14 ENSG00000187999 AL139288.1 NIP7 UBE2E3 PLBD2 WWOX AC011005.4 RNA5SP221 UBLCP1 NXPH3 AC099811.1 BLTP2 SLC30A5 DNMBP ENSG00000141979 ENSG00000224162 AC121761.2 CFAP221 MARCHF2 HOXB4
TMEM151B ENSG00000272762 ENSG00000229023 PHRF1 ENSG00000231916 CTNNA1 MFHAS1 CPS1 LOC101930276 MST1R RPL21P7 AL139193.1 C12orf75 COX17 CDCA7L RAB11A ENSG00000267416 RNU6-682P SETD3 SEPTIN11 TBCD TMSB4XP4 ENSG00000260526 MAP2K5 VN2R9P
GFER DHX58 GSAP KAZALD1 PAXBP1-AS1 CXorf58 ZNF280D ARHGAP45 TMEM134 PRKCQ ENSG00000248216 TP53I13 AC110285.5 LOC100420066 AC023906.3 TUBGCP6 CCNT2 PAQR9-AS1 AFG1L SPCS3 SPAG9 SBNO2 PEX12 NAA60 PEX6
ENSG00000265401 CCDC102A ENSG00000145979 DEAF1 PCDH19 GAL3ST4 PAX8-AS1 MPZL2 FRMD3 RNU6ATAC32P PCLAF SLC38A10 WIPI2 PKNOX1 RPL6P25 RPS6KA5 PRKG1 ACTR3B SPEG UBE2D2 ATXN7L2 USP32 FCER1G ENSG00000196295 AC021549.1
OAT SRBD1 RN7SL811P SLC27A6 SHISA8 MMP24OS MACC1 ATP12A LRP6 IARS1 RAB6D MAD1L1 ANKRD31 LOC100506235 LMO7 KREMEN1 ENSG00000228201 GDPD5 ZNF76 VAMP3 PRRC2B AHI1-DT RNY1P10 MTUS2 ASPA
LDC1P CD52 TMEM30A-DT MPC2 ADAM29 SDK2-AS1 PCYT1B ENSG00000230138 AC010336.2 RNF183 AVPI1 PACS1 LOC101927259 GPANK1 ENSG00000231154 ENSG00000283657 CAPZA2 HMBOX1 AL049833.2 CCDC112 MTCP1 CERT1 HCFC1R1 SMIM26 CDC26
ENSG00000270876 ENSG00000271616 ENSG00000222515 APOL1 HLA-DPB1 CBY3 SMIM12 TARS2 ENSG00000215154 CDH4-AS1 RN7SL30P SEPTIN9-DT GLB1 QTRT2 ENSG00000230525 ANKMY2 MIR4512 FTSJ1 PAN3 ENSG00000231170 CARD8 ANGPTL6 GSTO3P PRSS27 VGLL1
PDE5A CRIPT ZNF189 RARG RGMB ENSG00000272663 TLE1 PPIL3 NR2F2-AS1 RNF169 DSCR8 SLC25A21 AC010883.1 MROH7-TTC4 RNU6-328P SLC35B4 NMRK1 LAMB2 CBX8 CHTOP ROBO2P1 ACOT11 TMEM176B AC006449.6 KMT2B
ENSG00000224032 AL590385.1 NET1 MRPL53 SLC35F6 OPA1-AS1 AL359555.1 ENSG00000257364 TDRG1 RNF103 SESN1 MIR548C COL15A1 ENSG00000250938 ARFIP2 NR5A1 ENSG00000239602 LINC02684 LINC00680 SNORA58B ENSG00000247324 LOC101927572 CRIP2 AAK1 CILK1
SCAI DOCK6 AL451085.1 PPP1CB ERCC8 RFFL ENSG00000271991 FLJ38576 AC005486.1 ENSG00000224725 HR AC078777.1 RUMY1 NOL8 GS1-204I12.4 ENSG00000158169 ENSG00000242198 PRMT2 ATP6V1H SUSD4 C1RL-AS1 CYBC1 TIGD6 CLDND1 ENSG00000232994
MROH2A NRAD1 RNA5SP71 HAUS2 ZSCAN5A-AS1 LRRC78P CNOT4P1 SUV39H2 TPI1P2 LGMN TAF5L ENSG00000223734 LOC124908064 KLF15 TMCC1 CTDSP1 TRIM21 ENSG00000251301 PPP3CA RTF2 ZC3H10 NBPF9 PM20D1 SLC17A9 TLX1
HMGN1P6 ENSG00000158747 ENSG00000250929 ANKRD39 ENSG00000232065 TMED7-TICAM2 SEZ6L2 PROX2 SLC30A6-DT FAM86C2P C20orf204 BATF3 ARL1 FLJ30679 COSMOC IFIT5 ENSG00000258010 KMT5C GRPEL1 ZNF770 DHX36 HAPLN1 AGPAT4 GTF2IP12 RAP2C
ENSG00000278587 GJD4-AS1 SAE1 PSMB4 RMND1 SNX12 TRMT13 PPM1J PRNP ENSG00000226968 NUCKS1 ZNF165 UQCC2 PINX1 DDX39A TSSC2 MIF RABL2A CDKN3 HACE1 PARK7 VEGFB ENSG00000272410 EIF3B ZMYND11
CIAO2B SLC39A10 COL6A2 CBR3-AS1 CACNA1H PLXNA2 HDAC8 LINC00664 CASC11 FASTKD3 GALNT7 ENSG00000258230 RABGGTA GATM MED15P9 PEPD TIMM21 TOMM40 SCRT2 SETD6 BEND3 CLMN ENSG00000260521 TBX18 CHCHD5
LINC01562 ATP5F1B TM6SF1 Z98749.1 ENSG00000279114 RN7SL153P RPS18P5 CPM ZFP36 UTS2B CTNNBL1 CEL TEX30 KANTR TNFRSF10B LNCOC1 UBE2V2 B3GNT5 CABIN1 ARAP3 ENSG00000259132 RFWD3 RNA5SP210 AL627230.4 NSMCE1
RPUSD1 ADPGK-AS1 PACRGL LINC00690 C1orf56 CCDC66 CDCA4 ENSG00000252762 ENSG00000257951 LRRC37A15P SHOX2 SPHK2 CD247 DAGLB SNORD84 MIR641 ATP5MF ENSG00000230284 LOC124902629 RNF152 ZNF81 TMEM238 AC008686.1 SLC30A4 BBS10
MSX1 EXOC3L4 SSB PUS3 AC020922.3 SUCLG1 RNU5F-1 ENSG00000280132 HIRA C10orf53 CDH8 ZNF302 DHX37 TRUB1 WDR72 HNRNPH2 USP25 POU2AF1 GPHRA AC006974.2 ERVFRD-1 PPP1R3C TYW1B RNU6-1046P GLG1
RNU6-55P TTC7A AC103740.2 KDM1A LOC124900193 KLKB1 ENSG00000271414 ELOAP1 MBTPS1 ENSG00000188223 ENSG00000273129 LRRC58 UBE2QL1 OSBPL10-AS1 TRBC2 KPNB1 AP1M2 AACS MIR1302-3 ZNF652-AS1 TIGD5 ARCN1 ENSG00000235189 PSPH ATG7
MCTS1 FBXO48 ENSG00000258482 VPS13B-DT EIF3L ENSG00000235415 NEU1 CFAP90 NAP1L5P1 INCENP ENSG00000179899 LOC105371279 RBFA ENSG00000249846 SLC36A1 ZNF860 AIDA MNAT1 TRAFD1 CRYBG1 TBPL1 AC010422.2 TRIM36 CSRP1 MAPRE2
HEIH MAPK10 NFKBID RPS4XP2 PFDN6 CFAP251 LINC02160 REXO4 CSTF3-DT HYAL4 AC109597.2 RMRPP5 MARCHF7 FBXO42 EIF3K CD86 LOC101927993 TSPAN17 ZNF91 AL356218.1 RPS2P37 AC008875.1 YAE1-DT AC073657.1 UQCC6
GRM7 RNU6-1262P RNF212B CNIH2 AC016405.2 TRMT5 ENSG00000261614 TFCP2L1 ZNF207 HBP1 RNA5SP443 BCL2L1-AS1 KLHDC4 YAP1 OR1A1 RNF14 SGPL1 ENSG00000270332 RGS2 ANKRD42-DT TRPV2 WDR45 ENSG00000257489 POLR3GL CPA5
SLC41A3-AS1 ZC3HC1 C15orf61 MYLIP AC092807.3 AC116021.1 ENSG00000235072 LARGE1 RAB30-DT LINC01784 LINC02818 EFNB1 DPM1 MYOZ3 FKBP5 STOX1 CDK14 SESN2 PSMG2 AP001619.1 FTLP16 OCIAD1 EEF2KMT ENSG00000215057 SLC12A5-AS1
TMC5-AS1 SH3BP4 ANKRD11-DT SOX9 GALK1 PRPF40A ZSCAN31 ENSG00000226515 AP003438.1 JADE3 FLNC-AS1 CDON GIN1 C9orf163 ENSG00000227799 DSTN AC006581.1 TMCO5A ASAP1 MRPL51 LUZP1 AL160163.1 RPS27P30 MIR3131 LRAT
RALGPS1 TRAPPC1 RGL1 ATG4D DNASE1 PAICS UNC13D INSL6 MTARC1 ZNF805 CCT8 AC073288.1 AMIGO2 FMNL3 ZNF521 TMED5 ENSG00000241690 PHF2 HEMK1 ENSG00000279446 ENSG00000240751 RNF113A CREM ENSG00000238755 ZNF584
CAMK2D CHLSN ENSG00000260159 ZNF692 LOC105379178 ATP5MF-PTCD1 ARL16 NOL6 GPC2 ENSG00000224685 BLOC1S3 RN7SKP197 AC231533.1 AL135908.1 ENSG00000240416 NXF3 CNN3 ENSG00000269968 WNT7A PRKD2 AC131210.1 EBF3 SLTM MRPS10 AFMID
ENSG00000227959 ENSG00000279128 RNF135 PRCP MT1A ZNF557 RPL13AP17 VIM ABCD1 GRB2 DRC10 MCRIP1 C8orf76 AAMDC CYFIP1 TMEM229B NUP133 FAM50B CDC42EP5 EEIG2 RNA5SP47 AC011491.3 AC020656.2 UCHL5 LINC01089
SUGT1 RPL7A ARLN ENSG00000277602 AC079305.3 ZNF22 SPAG5 NEK2 NSUN5P1 IL10RA SEC22B GPATCH3 NMT1 ZBTB33 NSL1 GFOD2 TENT5A ABLIM1 ACIN1 AHCYL1 TMEM9B EEF1A1 FGFR2 IRAG1-AS1 CMPK1
SSR1 FITM2 LOC124902827 MECR ENSG00000271483 RN7SL498P AGTRAP SLC22A5 SGK1 ENSG00000272384 TIGD2 ATOX1 TPST1 KBTBD11-AS1 ALKBH2 RNVU1-4 PGLS PARL ESYT2 AC110769.2 ENSG00000237139 PDHX TOM1L1 DIP2A SAMSN1-AS1
FMN1 ENSG00000282034 ENSG00000218672 TBC1D24 PSMC2 DYNLT1 AP000769.2 CCNB3 DDX56 ARHGAP10 FGF9 E2F4 AC087500.2 TMPO PRO1804 HSD17B7 CELF3 KBTBD12 HSD52 TCAM1P GSKIP ENSG00000269755 MAGT1 AL356017.1 OR6S1
AP001439.1 ADCY7 PCBP2 APIP NIPBL ENSG00000237298 FAM174C GATD1-DT ZNF559-ZNF177 FASN ALG12 RRM2 ENSG00000267422 LBX2-AS1 LOC105373525 ZNF675 LINC00229 ABHD11 RPH3AL USP3 ATP6V1E2 AC004832.5 PTPRG ENSG00000250346 RAD1
NFATC1 LINC01121 WNT9A KYAT1 AC092849.2 FAM86GP GBP4 RPL37 HYKK MTX1LP KNL1 KCNH8 MED27 AC114760.2 VWA8-AS1 H2AC7 SCAT1 PPFIA2-AS1 NBPF1 MBD2 SENP1 SUFU MRPL12 ENSG00000222210 RNF167
TRIQK TNFAIP1 SLC30A9 ENSG00000264187 TXNDC2 LOC102724877 RBM47 ANKRD45 RAB29 SNAI2 IRF2BP2 IGLV1-51 MRPL2 TMPRSS12 NACA ENSG00000262651 SLC35F2 NUTM1 CUEDC2 IL7 AC005523.1 MYD88 STIMATE-MUSTN1 CENPI ANKRD13D
AL031123.2 NKAIN2 FAM86B2 AC138207.4 MFF AC100872.2 MIR4734 NGF-AS1 SNHG18 ENSG00000260443 ENSG00000258704 CACNB2 AKAP6 GJA9 ZC3H3 NRIP3 ACTBP14 SEC14L5 WDR18 MROH6 RNA5SP101 PATJ AC127024.3 RN7SL862P MIR548AW
RNA5S9 AC211476.2 TAX1BP3 ENSG00000248503 ENSG00000233047 AL023693.1 SS18L1 AKR1C2 KLHL5 PARP14 PGAP3 TULP3 KYNU ZFAT GLA MLST8 SLC22A13 DCSTAMP TIA1 TMEM114 LOC105374593 PAIP2 LSM7 AC015912.3 ENSG00000236323
FAM111A-DT SEC31A MDK MAMDC2-AS1 C6orf163 AC018521.4 STXBP1 RCOR2 AC005229.4 PNCK NEURL3 TPPP3 SYNPO2 LOC124904769 ENSG00000258128 ZNF579 GLO1 VIPAS39 CHPF2 SEPTIN6 ENSG00000188280 GPR157 AC007406.5 DGKD KLF4
HSPA5-DT ING1 PAX9 HABP2 ELOA UNC13B LRRK2 PCAT18 ENSG00000249307 AL359880.1 TNFSF9 DZIP1 CAPRIN2 CFAP58 AC073263.2 Z99572.1 MTND5P11 WWC2 TPRXL MTHFS GABRA6 KRABD1 CRLF2 ENSG00000233509 EPB41L4A
SNX19 MIR4678 ARHGAP9 SLC35G1 ZDHHC6 LOC124904795 SLC12A2 ST13 FBXO25 MIR762 AC100830.2 OR6P1 HDGFL3 WHAMM AC026202.3 TMEM208 LOC100130268 SNORD101 MIR367 AC022884.1 AL358933.1 SNORD83A ENSG00000277599 SNX5 KIAA0087
MED25 AL445490.1 MALSU1 STAG1-DT RNU6-960P FEV PHLPP1 VDAC2 RPP21 PLAAT5 MIR648 MREG ARFGAP1 HEXD KLHL42 SOAT1 NUMBL ACSM1 IGHV1OR21-1 ENSG00000228350 UNG PLPP1 MIEN1 EIF5B ARMCX6
MAT2A SH3TC1 NBN AC004156.1 NSD1 NUF2 AC105105.1 C14orf93 CDIPT YIF1B AP001330.4 ENSG00000233236 SLC26A8 PCDHB18P CERS5 PDZPH1P NF2 IQSEC3 RASA3 Z93241.1 RAD9B PLGRKT LINC01979 TMEM196 PGAM5
ENSG00000124593 CETN3 ENSG00000233549 ENSG00000224479 SSRP1 TMOD1 RNF121 ENSG00000279471 NAPRT RPL6P4 PURA ELAPOR1 AP002336.1 LRRC57 GPR156 ENSG00000226445 SETBP1 ENSG00000259630 C16orf95 PPP2R5E LOC100419928 C3orf86P MIR5693 ING4 PCBP1-AS1
PRR4 ENSG00000226004 RNU6-964P MIR105-1 ST3GAL5 GTF2I ENSG00000248884 PTGFRN ETFBKMT AC106052.1 SAMHD1 NR1H2 RPS3AP28 STARD8 NEMF PDCD1LG2 RNF112 ENSG00000236030 ZFTRAF1 CERK DRAM2 RDUR PANX1 TAOK2 LOC124901355
SLC2A14 OTUD6B-AS1 SYNGR1 AFAP1-AS1 TMEM221 UBE2L3 ZFPL1 MIR3668 KLK10 RN7SL645P EAF2 CTF1 SMARCAD1 ST8SIA5 MAPRE3 LOH12CR2 CRPPA-AS1 MEAF6 ACYP2 ASCC2 TSPAN14 KBTBD7 C2orf69 PTGS2 AL645608.2
ZNF528 ENSG00000223458 CDK18 ENSG00000227492 IRX4 CELSR2 ALG8 LINC00922 GAR1 PRCC ENSG00000254929 DHRS9 XIST CORO2A UAP1 PTENP1 SNX31 CDK12 DNAJA2 TKT NAT1 PRPS1 HDAC4-AS1 TMBIM1 RFX2
PRKAB1-AS1 KANSL1-AS1 NGLY1 EXTL3 RPL31P49 EML6 PFKFB4 HSD17B4 LFNG PPP1R18 AC093916.1 MIR3181 CXXC1P1 CCL28 ZNF574 MIR4482 ENSG00000259227 PI4KA SLC25A51 BX284668.6 FAM171B IKZF3 ELF4 CGRRF1 TAGAP-AS1
AC025822.2 AL136301.1 PPP5C LCP2 TRADD NCLN CDC40 VAMP8 SNORA30B ENSG00000242136 MIR103A2 BMPR1A ENSG00000273570 PARP10 LRRC37B SDR39U1 RPL26L1 EIF3EP2 TEX41 AL353622.2 ELL2 MRPL52 ENSG00000245330 PKN2 DLG5
ENSG00000245059 TMEM51-AS1 TOP3B ENSG00000267265 TFEC MARK4 ENSG00000279164 SGTB LOC112267969 PGM3 TH2LCRR ENSG00000262400 ARSB GON7 HSPB6 TCF19 SNRNP48 ENSG00000275103 MAPK8 SLC4A8 RPL37P6 ZCCHC7 PAWR ASF1A CTR9
